# PMC7338441-41419 2020 2723 MOESM3 ESM.docx-0-ACVR1 ACVR1

Organism: Homo sapiens
Source: Enrichr library Rummagene kinases
Set type: gene sets mined from supplementary tables of open-access papers
Resource: https://rummagene.com/

Genes (59):
ANKRD11, ASXL2, BABAM1, BCOR, BTG1, CCND2, CDC73, CDKN2C, CRLF2, CXCR4, CYP2D6, CYP2D7, DNAJB1, EGFR, EPHA3, ERCC4, FAT1, FGFR1, FOXL2, GATA4, GRIN2A, H3C13, H3C14, H3C15, ICOSLG,
IL10, IRS1, KDR, KMT5A, MAF, MAPK3, MERTK, MSH6, MYB, MYCN, NFKBIA, NSD2, PAK1, PDCD1LG2, PIK3CA, PMAIP1, PPP4R2, PRSS8, RAB35, RAD54L, RET, RPTOR, SDHAF2, SH2B3, SLC19A1,
SMARCB1, SOX9, STAT5A, TAP2, TENT5C, TGFBR2, TP63, VHL, ZBTB2

Study: PMC7338441
